# Disease-Free Survival

Organism: Homo sapiens
Source: Enrichr library PhenGenI Association 2021
Set type: genes mapped to variants associated with a trait
Resource: https://www.ncbi.nlm.nih.gov/gap/phegeni

Genes (44):
VRK1, MTHFS, HABP2, MIR4659B, ANO1, CHCHD2P9, LINC01121, HSPH1, RPS15AP30, PCDH15, PARM1, TLE4, LINC00681, DPT, RPS12P25, APOBEC2, GALNT12, TWIST1, ADISSP, WDR95P, TRMT9B, PAPOLA, OFCC1, ICE1, LOC101927766,
MGAT4A, HULC, XKR5, RPS27AP16, HMGB3P3, TMCO5B, BTC, RPL7AP21, RYR3, LINC01164, SLC22A23, FERD3L, ARHGEF4, CPEB4, CDH8, SNRPEP8, TCERG1L, COL15A1, BOD1
